steroid binding
Candida albicans SC5314, Gene Ontology annotations

Binding to a steroid, any of a large group of substances that have in common a ring system based on 1,2-cyclopentanoperhydrophenanthrene.

Identifier: GO:0005496
Parent terms: is a lipid binding
Child terms with annotated genes: sterol binding (11); estradiol binding (1); steroid hormone binding (1)
Aspect: molecular function
Evidence codes: IDA direct assay; ISS sequence or structural similarity; NAS non-traceable author statement

Genes annotated directly (3):
- CBP1 (Cbp1p): enables, IDA PMID:8446606
- EBP1 (Ebp1p): enables, IDA PMID:9760270; IDA PMID:8302868; NAS PMID:15273122
- OSH3 (oxysterol-binding protein related protein): enables, ISS PMID:17082746

Further genes annotated to more specific terms (11):
CDR1, CAALFM_CR01280CA, OSH2, RBT4, CAALFM_C600890WA, CAALFM_C107440WA, RBE1, OSH4, CAALFM_C109840CA, OBPA, NCR1
